apyrase activity
Rattus norvegicus, Gene Ontology annotations

Catalysis of the reaction: a ribonucleoside 5'-triphosphate + 2 H2O = a ribonucleoside 5'-phosphate + 2 phosphate. This reaction consists of two distinct successive phosphate-releasing steps, with NDPs as intermediates. Apyrases are active against both di- and triphosphate nucleotides (NDPs and NTPs) and hydrolyze NTPs to nucleotide monophosphates (NMPs).

Identifier: GO:0004050
Parent terms: is a pyrophosphatase activity
Aspect: molecular function
Evidence codes: EXP inferred from experiment; IDA direct assay; IEA electronic annotation; ISO sequence orthology

Genes annotated directly (5):
- Entpd1 (ectonucleoside triphosphate diphosphohydrolase 1): enables, EXP PMID:22100451; EXP PMID:9221928; EXP PMID:9364474; IEA; 1 more
- Entpd2 (ectonucleoside triphosphate diphosphohydrolase 2): enables, IDA PMID:10231370; IDA PMID:11229804; IDA PMID:15362980; IDA PMID:23830739; 3 more
- Entpd3 (ectonucleoside triphosphate diphosphohydrolase 3): enables, IEA; ISO
- Entpd8 (ectonucleoside triphosphate diphosphohydrolase 8): enables, IDA PMID:17095758; IEA; ISO
- Npdc1 (neural proliferation, differentiation and control, 1): enables, IEA
